# PDK3 (pyruvate dehydrogenase kinase 3)

Organism: Homo sapiens
Source: KEA3, STRING library
Content: functional partners from STRING

Associated proteins (922):
A1BG-AS1, AADAT, AARS1, AASDH, AASS, ABCB10, ABCB7, ABCD1, ABCD2, ABCF1, ABCF2, ABCF3, ABHD10, ACAA2, ACACB, ACAD10, ACAD11, ACAD9, ACAP2, ACCS, ACCSL, ACLY, ACO1, ACO2, ACOT9,
ACP1, ACP6, ACSF3, ACSL3, ACSL4, ACSS3, ADCK1, ADCK2, ADCK5, ADGRG4, ADSL, ADSS2, AGAP3, AGL, AGXT, AIFM1, AIFM2, AKAP14, AKT1, AKT2, AKT3, ALAD, ALDH18A1, ALDH5A1, ALDOA,
ALDOB, ALDOC, ALG13, ALG5, AMIGO2, AMMECR1, ANKRD1, ANKRD30B, AP1S2, AP3B1, APEX2, APOL4, APOO, APOOL, AQP3, ARAF, ARF4, ARF5, ARHGAP6, ARHGAP9, ARMCX2, ARNT, ASB11, ASB9, ASZ1,
ATAD3B, ATG4A, ATP11C, ATP1B4, ATP2A2, ATP5F1A, ATP5MK, ATP5PO, ATP6AP2, ATP6V0D1, ATP6V1E2, ATP7A, ATP7B, ATPAF1, ATR, AUH, BCAT1, BCAT2, BCKDHB, BCLAF3, BCOR, BCS1L, BDH1, BICD2, BIVM-ERCC5,
BMX, BNIP3, BNIP3L, BOLA2, BOLA2B, BPGM, BRD8, BRPF1, BRWD3, BSCL2, BTD, BUB1B-PAK6, CA5B, CA9, CALR, CALR3, CARM1, CAT, CCBE1, CCDC120, CCDC50, CCT2, CCT3, CCT4, CCT5,
CCT6A, CCT7, CDC25A, CDC25B, CDC25C, CDC42BPB, CDC42EP4, CDK1, CDK14, CDK15, CDK16, CDK17, CDK18, CDK2, CDK3, CDK4, CDK6, CDYL, CDYL2, CEND1, CENPI, CERK, CFAP47, CHCHD1, CHDH,
CHIC1, CHIT1, CKB, CKM, CKMT1A, CKMT1B, CKMT2, CLCN4, CLPB, CLPP, CLPX, CNKSR2, COASY, COMTD1, COPA, COQ3, COQ6, COQ8A, COQ8B, COX10, COX4I1, COX4I2, COX6A1, COXFA4L2, CPOX,
CPT1A, CPT1B, CPXM1, CRY1, CRY2, CS, CSTF2, CT45A10, CT45A5, CTPS2, CTU1, CUL4B, CXorf38, CXorf58, CYB5R4, CYCS, CYLC1, CYSLTR1, DAPP1, DARS1, DARS2, DBT, DDIT4L, DDX3X, DDX54,
DDX55, DDX60, DDX60L, DECR1, DEFB112, DGAT2, DHTKD1, DIS3L2, DLAT, DLD, DMC1, DMD, DNAJB2, DNAJC10, DNLZ, DPM1, DUSP3, DYNC1H1, DYRK1A, DYRK1B, DYRK2, DYRK3, DYRK4, ECHDC1, ECHDC2,
ECHS1, ECI1, ECI2, EFHC2, EGFR, EHHADH, EIF1AX, EIF2S3, EIF5A, EIF5A2, EIF5AL1, EIF5B, EMC10, ENO1, ENO2, ENO3, ENOX2, EP400, EPHA10, EPHB6, EPHX2, EPRS1, ERCC5, EXOSC10, EXOSC5,
FADS1, FAM111B, FAM135A, FAM162A, FANCB, FASN, FBLN5, FBP1, FBP2, FDFT1, FDPS, FECH, FGD4, FH, FIGLA, FOXD4, FOXG1, FOXO1, FOXO4, FRMPD4, FUNDC1, FXN, G6PD, GABRQ, GALE,
GALM, GAPDH, GAPDHS, GARS1, GART, GCK, GCNT3, GCSH, GDAP1, GDF9, GEMIN8, GIN1, GJB1, GK, GLB1L2, GLS, GLS2, GLUL, GMPS, GNB1, GNB4, GNE, GNL3L, GNPDA2, GOSR2,
GPD1, GPD1L, GPHN, GPI, GPKOW, GPR155, GPR65, GPR68, GPT, GPT2, GSK3A, GSK3B, GSTZ1, GTF2B, GUCY1A1, GUCY1A2, GUCY1B1, GUCY2F, GYS1, GYS2, H3C15, H6PD, HADHA, HADHB, HAGH,
HAO1, HAO2, HAS1, HAS2, HAS3, HCCS, HCN3, HDDC3, HDHD5, HDX, HEPH, HIBCH, HIF1A, HIF3A, HIPK1, HIPK2, HIPK3, HIPK4, HK1, HK2, HK3, HMBS, HMGCR, HMGN5, HPRT1,
HPS3, HSCB, HSDL1, HSF1, HSF2, HSF4, HSFX1, HSFX2, HSP90AA1, HSP90B1, HSPA1B, HSPA4, HSPD1, HSPE1, HTATSF1, HTRA1, HTRA2, HTRA3, HTRA4, HUWE1, IDH1, IDH2, IDH3A, IDH3B, IGBP1,
IGF1R, IGFBP6, IGHMBP2, IL1RAPL1, ILKAP, IMMT, INF2, INS, INSR, INSRR, INTS6L, IPO9, IREB2, ISCU, ITGB1BP2, ITIH6, IYD, JADE3, JAG2, JUN, KCNH1, KCNH5, KCNMB3, KCTD9, KDM6A,
KDM6B, KIF11, KIF1B, KIF4A, KLHL13, KLHL15, KRABD2, KRABD4, KYAT1, KYAT3, L2HGDH, LACC1, LACTB, LAMC1, LAMC3, LAMP2, LDHA, LDHAL6A, LDHAL6B, LDHB, LDHC, LDHD, LGSN, LHFPL1, LOC102724560,
LONP1, LONRF2, LONRF3, LRRK1, LRRK2, LRSAM1, LYRM7, MAGEB6, MAGEC3, MAP2K1, MAP2K2, MAP2K5, MAP3K1, MAP3K14, MAP3K19, MAP3K2, MAP3K3, MAP3K4, MAP7D2, MAPK1, MAPK11, MAPK12, MAPK13, MAPK14, MAPK15,
MAPK3, MAPK4, MAPK6, MAPK7, MARS1, MBD3L2, MBNL3, MBTPS2, MCAT, MCCC1, MCTS1, MCUB, MDH1, MDH2, MED12, MED14, MED30, MFN2, MGARP, MID2, MIMS2, MKNK2, MLYCD, MOGAT1, MOGAT2,
MOGS, MOSPD1, MOSPD2, MPZ, MRM3, MRPL37, MRPL42, MRPS12, MRPS30, MRPS9, MSL3, MSTO1, MTG1, MTHFR, MTMR8, MTOR, MXRA5, MYBPC2, MYC, MYL3, MYPOP, NADK, NADSYN1, NAGK, NCOR1,
NCOR2, NDRG1, NDUFA1, NDUFA5, NDUFA7, NDUFAB1, NDUFAF6, NDUFB5, NDUFB6, NDUFB9, NDUFC1, NDUFS1, NDUFS2, NDUFS6, NDUFV1, NEK1, NEK4, NHS, NIP7, NIT1, NIT2, NKAP, NKRF, NME6, NOX1,
NRGN, NUP62CL, NUS1, NYNRIN, OCRL, OGDH, OGT, OPLAH, OR6C6, OR6C65, OTC, OXR1, PABIR2, PABIR3, PAFAH2, PAIP1, PAK1, PAK2, PAK3, PAK4, PAK5, PASK, PATL2, PC, PCID2,
PCIF1, PCK1, PCK2, PCYT1B, PDCD4, PDF, PDHA1, PDHA2, PDHB, PDHX, PDK1, PDK2, PDK4, PDP1, PDP2, PDPK1, PDSS1, PDSS2, PEX13, PFKFB1, PFKFB2, PFKFB3, PFKFB4, PFKL, PFKM,
PFKP, PGK1, PGK2, PGM1, PGM2, PGM3, PGM5, PHEX, PHF21A, PHGDH, PHKA2, PHLPP2, PI4KA, PI4KB, PIGA, PIGQ, PIK3AP1, PIK3C2A, PIK3C2B, PIK3C2G, PIK3C3, PIK3CA, PIK3CB, PIK3CD, PIK3CG,
PIK3R1, PIK3R2, PIK3R3, PIN1, PIN4, PIP4P1, PIP4P2, PITRM1, PKLR, PKM, PLCH1, PLEKHJ1, PMM1, PMM2, PNCK, PNKD, PNLIPRP3, PNMA8B, POLA1, POLG2, POLR3B, PON3, PP2D1, PPARA, PPARD,
PPAT, PPEF1, PPM1A, PPM1B, PPM1D, PPM1E, PPM1F, PPM1G, PPM1K, PPM1L, PPM1N, PPP1CA, PPP5C, PPP5D1P, PPP6R1, PPP6R2, PPP6R3, PPTC7, PRDX2, PRDX3, PRDX4, PRKAA1, PRKAG1, PRKAG2, PRKAG3,
PRKCE, PRKDC, PRKG1, PRKG2, PRMT3, PRORP, PRPS1, PRPS1L1, PRPS2, PRPSAP1, PRPSAP2, PRRG1, PRTFDC1, PSAT1, PSMC1, PSMD10, PSMD9, PSME3IP1, PTCHD1, PTGR1, PTK6, PTPN23, PTPRF, PTPRG, PTPRK,
PTRH2, PUDP, PXDNL, PYGB, PYGM, QDPR, QTGAL, RAB32, RAB8B, RAD51, RAD51B, RAD51C, RAD51D, RAD52, RADX, RALGPS1, RALGPS2, RAMAC, RANGRF, RAP2C, RAPGEF1, RASGEF1B, RASGRF1, RASGRF2, RASGRP1,
RASGRP2, RASGRP3, RASGRP4, RASSF7, RBBP7, RBKS, RBM10, RBM41, RBMX, REEP1, RETREG1, RFPL1, RGL3, RGN, RHBDD1, RHBDD2, RHBDD3, RHEB, RICTOR, RIDA, RIPK4, RLIM, RNASEL, RNF126, RPGR,
RPL14, RPL34, RPL39, RPL4, RPL9, RPLP1, RPP40, RPS20, RPS23, RPS25, RPS6, RPS6KA3, RPS6KA6, RPS6KB1, RPS6KB2, RPTOR, RRAGB, RSPO3, RTL1, RTL9, RYR3, SAMM50, SAT1, SBF1, SBF2,
SCAMP3, SCAND3, SCRN1, SCRN3, SDHA, SEC23B, SESTD1, SFXN2, SGK1, SGK2, SGK3, SH3PXD2A, SH3PXD2B, SH3TC2, SHMT1, SIRT6, SIX5, SKP2, SLC11A1, SLC11A2, SLC12A6, SLC16A3, SLC16A4, SLC25A1, SLC25A14,
SLC25A16, SLC25A29, SLC25A43, SLC2A1, SLC2A10, SLC2A12, SLC2A13, SLC2A14, SLC2A2, SLC2A3, SLC2A4, SLC2A6, SLC2A8, SLC43A2, SLC5A7, SLC7A1, SLC7A3, SLC7A5, SLC9A7, SLC9D1, SMG1, SMPX, SMS, SMUG1, SMYD1,
SNX12, SNX29, SNX9, SOD2, SOD3, SOS1, SOS2, SPC25, SPCS2, SPIN3, SPTLC2, SRCAP, SRP54, SRPRB, SSX3, STAT5A, STEEP1, STK11, STK26, STK32A, STK32B, STK32C, STS, STXBP5, SUCLA2,
SULT2B1, SYAP1, SYT12, SYTL1, SYTL5, TAB1, TAB3, TAF4, TAF4B, TALDO1, TAPBP, TAT, TCAF2, TCP1, TDRKH, TEN1-CDK3, TENM1, TENT5D, TFB1M, TFB2M, THEM5, THOC1, THOC2, TIMM17A, TKT,
TMEM11, TMEM161B, TMEM222, TMEM255A, TNNC1, TNNC2, TNNI1, TNNI2, TNNT1, TNS4, TOP1, TOP1MT, TOP2A, TOP2B, TOX3, TP53RK, TPI1, TRAPPC2, TREH, TRIB3, TRIT1, TRMT2B, TRRAP, TSFM, TTI1,
TUFM, TXK, TXLNG, TXNRD1, TYMS, TYSND1, UBE2A, UBE2G2, UGDH, UPB1, UPF3B, UPRT, UQCRC1, UROD, USH1C, USP9X, UTP11, UTRN, VAMP1, VARS1, VIM, VNN1, VNN2, VNN3P, WDTC1,
WIPI1, WIPI2, XIRP1, XRCC3, XRCC6, YIPF6, YPEL5, ZAR1, ZDHHC15, ZFX, ZFYVE28, ZMPSTE24, ZNF157, ZNF358, ZNF41, ZNF419, ZNF630, ZNF711, ZP2, ZP3, ZRSR2, ZSCAN4
